# cellular pigment accumulation

Organism: Mus musculus
Source: Gene Ontology annotations
Aspect: biological process
Evidence codes: ISS sequence or structural similarity

The aggregation of coloring matter in a particular location in a cell, occurring in response to some external stimulus.

Genes annotated directly (2):
- Shroom2 (shroom family member 2): involved in, ISS PMID:16987870
- Shroom3 (shroom family member 3): involved in, ISS

Further genes annotated to more specific terms (11):
Ankrd27 Ap1g1 Ap1m1 Ap3d1 Bloc1s3 Bloc1s5 Bloc1s6 Cd63 Oca2 Rab32 Rab38

Identifier: GO:0043482
Parent terms: is a cellular pigmentation; is a pigment accumulation; is a cellular response to stimulus
Child terms with annotated genes: pigment granule maturation (11)
